Organism: Gallus gallus
Source: Gene Ontology annotations
Aspect: molecular function
Evidence codes: IBA biological aspect of ancestor; IEA electronic annotation

Genes annotated directly (3):
- METTL2B (methyltransferase like 2B): enables, IBA; IEA
- METTL6 (methyltransferase like 6): enables, IEA
- METTL8 (methyltransferase like 8): enables, IBA

GO term: tRNA (cytidine-N3)-methyltransferase activity
Catalysis of the reaction: a cytidine in tRNA + S-adenosyl-L-methionine = an N3-methylcytidine in tRNA + H+ + S-adenosyl-L-homocysteine.
Identifier: GO:0052735
Synonyms: S-adenosyl-L-methionine:tRNA (cytosine-3-)-methyltransferase activity; S-adenosyl-L-methionine:tRNA cytosine-3-methyltransferase activity; transfer ribonucleate cytosine 3-methyltransferase activity; tRNA (cytidine-3-)-methyltransferase activity; tRNA (cytosine 3)-methyltransferase activity; tRNA (cytosine-3-)-methyltransferase activity
Parent terms: is a tRNA (cytidine) methyltransferase activity
